Organism: Homo sapiens
Source: LncTarD

Positively regulated targets (2):
- MIR221 (microRNA 221): Pulmonary hypertension, cell proliferation(+);apoptosis process(-);cell migration(+); PMID 31313741
- MIR222 (microRNA 222): Pulmonary arterial hypertension, cell proliferation(+);apoptosis process(-);cell migration(+); PMID 31313741

Regulator (lncRNA or gene): MIR222HG (miR222/221 cluster host gene)
